L-lysine transmembrane export from vacuole
Candidozyma auris, Gene Ontology annotations

The directed movement of L-lysine out of the vacuole, across the vacuolar membrane.

Identifier: GO:0089707
Parent terms: is a amino acid transmembrane export from vacuole; is a L-lysine transmembrane transport
Aspect: biological process
Evidence codes: IEA electronic annotation

Genes annotated directly (1):
- B9J08_001241: acts upstream of or within, IEA
